voltage-gated sodium channel activity
Gallus gallus, Gene Ontology annotations

Enables the transmembrane transfer of a sodium ion by a voltage-gated channel. A voltage-gated channel is a channel whose open state is dependent on the voltage across the membrane in which it is embedded.

Identifier: GO:0005248
Synonyms: voltage gated sodium channel activity; voltage-dependent sodium channel activity; voltage-gated sodium ion channel activity; voltage-sensitive sodium channel
Parent terms: is a sodium channel activity
Child terms with annotated genes: voltage-gated sodium channel activity involved in cardiac muscle cell action potential (4)
Aspect: molecular function
Evidence codes: IBA biological aspect of ancestor; IEA electronic annotation

Genes annotated directly: enables, IBA (5):
CACNA1F, CACNA1B, CACNA1G, CACNA1S, TPCN3

Genes annotated directly: enables, IEA (8):
- CATSPER4 (cation channel sperm associated 4)
- HCN1 (hyperpolarization activated cyclic nucleotide gated potassium channel 1)
- HCN2 (hyperpolarization activated cyclic nucleotide gated potassium and sodium channel 2)
- HCN4 (hyperpolarization activated cyclic nucleotide gated potassium channel 4)
- NALCN (sodium leak channel, non-selective)
- SCN2A (sodium voltage-gated channel alpha subunit 2)
- SCN4B (sodium voltage-gated channel beta subunit 4)
- TMEM43 (transmembrane protein 43)

Genes annotated directly: enables, IEA; IBA (8):
- SCN1A (sodium voltage-gated channel alpha subunit 1)
- SCN8A (sodium voltage-gated channel alpha subunit 8)
- SCN9A (sodium voltage-gated channel alpha subunit 9)
- LOC395944 (voltage-gated sodium channel SNS)
- SCN3A (sodium voltage-gated channel alpha subunit 3)
- SCN11A (sodium voltage-gated channel alpha subunit 11)
- SCN5A (sodium voltage-gated channel alpha subunit 5)
- SCN4A (sodium voltage-gated channel alpha subunit 4)

Further genes annotated to more specific terms (1):
A0A8V1A1B4
